# TG(22:0/20:3n6/20:3n6)

Organism: Homo sapiens
Source: Harmonizome dataset HMDB Metabolites of Enzymes
Set type: metabolite
Association: protein-metabolite associations by manual literature curation
Measurement: association by literature curation

Genes (34):
LIPA LIPG CD36 PNPLA3 APOA4 MTTP MOGAT2 PNLIP CES1 CEL CPT1A LPL APOB APOA1 MOGAT1 PNPLA4 PLB1 PNLIPRP2 DGAT2 SLC27A1 LIPC P4HB MOGAT3 DGAT1 CPT2
LIPF APOE APOC3 PNLIPRP1 CPT1B CETP APOA5 MGLL LIPE

Link: http://www.hmdb.ca/metabolites/HMDB46719
